# congenital hypothyroidism

Organism: Homo sapiens
Source: Harmonizome dataset DISEASES Curated Gene-Disease Association Evidence Scores
Set type: disease
Association: gene-disease associations by integrating evidence from manual literature curation
Measurement: association by literature curation

A hypothyroidism that is present at birth. (Human Disease Ontology, DOID_0050328)

Genes (14):
- IYD (iodotyrosine deiodinase)
- PAX8 (paired box 8)
- DUOX2 (dual oxidase 2)
- DUOXA2 (dual oxidase maturation factor 2)
- IGSF1 (immunoglobulin superfamily member 1)
- GLIS3 (GLIS family zinc finger 3)
- TPO (thyroid peroxidase)
- TSHR (thyroid stimulating hormone receptor)
- NKX2-5 (NK2 homeobox 5)
- TSHB (thyroid stimulating hormone subunit beta)
- THRA (thyroid hormone receptor alpha)
- TG (thyroglobulin)
- NKX2-1 (NK2 homeobox 1)
- SLC5A5 (solute carrier family 5 member 5)
